Organism: Homo sapiens
Source: Harmonizome dataset GO Biological Process Annotations 2015
Set type: biological process

Genes (25):
ASPM, WNT7A, KIT, SAMD9L, FGFR1, NUMB, TGFB2, ING2, FZD7, WWTR1, ZFP36L2, LEF1, CUL3, FGFR2, TIAL1, THOC5, VANGL2, DCT, ZBTB16, ETV5, PAFAH1B1, NOTCH1, NUMBL, NANOG, HOXB4

Set: stem cell division
The self-renewing division of a stem cell. A stem cell is an undifferentiated cell, in the embryo or adult, that can undergo unlimited division and give rise to one or several different cell types. (Gene Ontology, GO_0017145)
Link: http://amigo.geneontology.org/amigo/term/GO:0017145
